microRNA set: PHF6
Species: Homo sapiens
Database: miEAA, miRTarBase mature

microRNAs (18):
hsa-miR-570-3p, hsa-miR-215-5p, hsa-miR-20a-5p, hsa-miR-410-3p, hsa-let-7a-5p, hsa-miR-519d-3p, hsa-miR-510-3p, hsa-miR-4477a, hsa-miR-20b-5p, hsa-miR-17-5p, hsa-miR-155-5p, hsa-miR-124-3p, hsa-miR-192-5p, hsa-miR-93-5p, hsa-miR-4311, hsa-miR-5197-5p, hsa-miR-548p, hsa-miR-106b-5p
